Signature: Prostate_Haudenschild04_18genes
Species: Homo sapiens
Database: GeneSigDB
Description: Table 2. BMP signaling molecules affected by BMP-6 in prostate cancer
Tissue: Prostate
Study organism: Human
Platform: affy_U133Plus2
Source paper: PMID 15548695, Table21

Genes (15):
TGFB3, BAMBI, SNIP1, TGFBR2, ZEB2, NOG, WDR72, NBL1, TGFBI, SMAD7, BMP7, INHBB, TGFBR3, NRTN, SMAD6
